Set: TG(20:0/22:0/20:5(5Z,8Z,11Z,14Z,17Z))
Species: Homo sapiens
Database: Harmonizome dataset HMDB Metabolites of Enzymes
Link: http://www.hmdb.ca/metabolites/HMDB45629
Set type: metabolite
Association: protein-metabolite associations by manual literature curation
Measurement: association by literature curation

Genes (34):
APOA1 APOA4 APOA5 APOB APOC3 APOE CD36 CEL CES1 CETP CPT1A CPT1B CPT2 DGAT1 DGAT2 LIPA LIPC LIPE LIPF LIPG LPL MGLL MOGAT1 MOGAT2 MOGAT3
MTTP P4HB PLB1 PNLIP PNLIPRP1 PNLIPRP2 PNPLA3 PNPLA4 SLC27A1
